Abnormality Of The Mitochondrion
Homo sapiens, Harmonizome dataset DisGeNET Gene-Disease Associations

An anomaly of the mitochondrion, the membranous cytoplasmic organelle the interior of which is subdivided by cristae. The mitochondrion is a self replicating organelle that is the site of tissue respiration. (Human Phenotype Ontology, HP_0012103)

Link: https://www.disgenet.org/browser/0/1/0/C4023042
Set type: disease
Association: gene-disease associations curated from genetic association studies
Measurement: genetic association by data aggregation from genome-wide association and other genetic association studies

Genes (10):
- GNE (glucosamine (UDP-N-acetyl)-2-epimerase/N-acetylmannosamine kinase)
- KCNJ10 (potassium inwardly rectifying channel subfamily J member 10)
- PEX5 (peroxisomal biogenesis factor 5)
- POLG (DNA polymerase gamma, catalytic subunit)
- POLG2 (DNA polymerase gamma 2, accessory subunit)
- RRM2B (ribonucleotide reductase regulatory TP53 inducible subunit M2B)
- SLC25A3 (solute carrier family 25 member 3)
- SLC25A4 (solute carrier family 25 member 4)
- TWNK (twinkle mtDNA helicase)
- TYMP (thymidine phosphorylase)
